infantile
Homo sapiens, Harmonizome dataset GeneRIF Biological Term Annotations

Set type: biological term
Association: gene-biological term associations from literature-supported statements describing functions of genes
Measurement: association by literature curation

Genes (180):
AARS1 ABCB1 ACAD9 ACADSB ACTA1 ADRB1 AGER AIF1 AKR1B15 AKR1D1 ALB ALMS1 ALPL ALS2 ANGPT1 ANKH ANTXR2 ARF6 ARSA ARX ATL1 ATP1A2 ATP5IF1 BMPR1A BMPR2
BRAF CDKL5 CDKN1C CEACAM1 CEP83 CLCN7 CLDN3 CLDN4 CLIC4 CLN3 CLN5 CLN6 COA6 COL1A1 COL4A1 COQ2 COX6B1 CPT2 CSF1 CTSA CXCL14 CYP1B1 CYP24A1 EARS2 ENPP1
FAM20C FAS FASLG FHL1 FOXG1 FRMD7 GAA GFAP GFER GGT1 GLB1 GLDC GPT2 HEXA HOXA1 HSD11B1 HSD11B2 HTT IGF1 IGF2 IGHMBP2 IL10 IL10RA IL10RB IL6
INVS JAG1 KCNH2 KCNJ11 KCNQ2 KCNQ3 LARS1 LGI4 LMO2 LYRM4 LYVE1 MAGI2 MAPK13 MBD5 MBL2 MBNL1 MC2R MC4R MED17 MMP2 MMP9 MNX1 MPV17 MPZ MRI1
MT-ND3 MT-ND6 MTCH1 MTHFD1L MYBPC3 NANOG NDP NDUFAF4 NECAP1 NEU1 NKX2-5 NLRP3 NOS1 NOTCH1 NOTCH2 NOTCH3 NOTCH4 NPC1 NPC2 NPHP3 NR1H4 NR3C1 NRXN1 NSD1 OSTM1
PAX6 PDGFRB PEX12 PLA2G6 PLCB1 PNPO POLG PPARA PPT1 PROX1 PRRT2 PRX PTEN PTPRG RB1 RPS6KB1 SCN1A SCN2A SCN5A SCO2 SELE SERAC1 SKIC2 SLC17A5 SLC2A1
SLC34A1 SMAD3 SMN1 SPTAN1 SPTBN2 STXBP1 SZT2 TBC1D24 TCIRG1 TH TNF TNFRSF11A TNFRSF11B TNFSF10 TNFSF11 TNK2 TNNC1 TNNI3 TNNT2 TPP1 TPSAB1 TSC1 TSC2 TWNK UBA1
UCP1 UQCC2 UQCR10 WT1 YWHAG
